Organism: Rattus norvegicus
Source: Rat Genome Database, Mammalian Phenotype annotations

Genes whose perturbation gives this phenotype (1):
- Cfb (complement factor B): PMID:28739975

Phenotype: decreased circulating interferon-gamma level
reduction in the amount in the blood of the major interferon produced by mitogenically or antigenically stimulated lymphocytes that is involved in immunoregulation
Identifier: MP:0008578
Synonyms: decreased circulating gamma-IFN level; decreased circulating gamma-interferon level; decreased circulating IFN-gamma level; decreased circulating interferon type II level; reduced circulating gamma-IFN level; reduced circulating gamma-interferon level
Parent terms: is a abnormal circulating interferon-gamma level; is a decreased interferon-gamma level
